Disease: Nausea
Species: Homo sapiens
Database: DisGeNET, curated associations
UMLS: C0027497
Class: Sign or Symptom

Associated genes (7):
- TNF (tumor necrosis factor): score 0.40; CTD; 1 papers
- OPRM1 (opioid receptor mu 1): score 0.35; CTD; 1 papers
- ABCB1 (ATP binding cassette subfamily B member 1): score 0.32; CTD; 1 papers
- IFNA2 (interferon alpha 2): score 0.30; CTD; 3 papers
- IFNG (interferon gamma): score 0.30; CTD; 1 papers
- POMC (proopiomelanocortin): score 0.30; CTD; 1 papers
- TNFRSF10A (TNF receptor superfamily member 10a): score 0.30; CTD; 1 papers
